Organism: Homo sapiens
Source: miEAA, miRBase Seed family mature

microRNAs (1):
hsa-miR-4663

microRNA set: GCUGAGC
